hepaticobiliary system development
Danio rerio, Gene Ontology annotations

The progression of the hepaticobiliary system over time, from its formation to the mature structure. The hepaticobiliary system is responsible for metabolic and catabolic processing of small molecules absorbed from the blood or gut, hormones and serum proteins, detoxification, storage of glycogen, triglycerides, metals and lipid soluble vitamins and excretion of bile. Included are the synthesis of albumin, blood coagulation factors, complement, and specific binding proteins.

Identifier: GO:0061008
Synonyms: hepatobiliary system development
Parent terms: is a system development; is a animal gross anatomical part developmental process
Child terms with annotated genes: liver development (94); common bile duct development (14); gallbladder development (1)
Aspect: biological process
Evidence codes: IEA electronic annotation; IGI genetic interaction; IMP mutant phenotype

Genes annotated directly (8):
- add3a (adducin 3 (gamma) a): acts upstream of or within, IMP PMID:27526058
- hhex (hematopoietically expressed homeobox): acts upstream of or within positive effect, IMP PMID:31697936
- hnf1ba (HNF1 homeobox Ba): acts upstream of or within, IGI with ZFIN:ZDB-GENO-130823-13 PMID:23720049
- jag1a (jagged canonical Notch ligand 1a): acts upstream of or within, IMP PMID:37255715 | involved in, IEA
- jag1b (jagged canonical Notch ligand 1b): acts upstream of or within, IMP PMID:37255715 | involved in, IEA
- jag2a (jagged canonical Notch ligand 2a): involved in, IEA
- slx4 (SLX4 structure-specific endonuclease subunit homolog (S. cerevisiae)): acts upstream of or within, IMP PMID:25947162
- vipas39 (VPS33B interacting protein, apical-basolateral polarity regulator, spe-39 homolog): acts upstream of or within, IMP PMID:20190753

Further genes annotated to more specific terms (90):
leg1.1, septin6, vps33b, ddx46, bms1, zfyve9a, atp6ap2, aplnrb, rnpc3, dld, pkd1a, arnt2, apc, wnt2, fgl1b, esr2b, eed, cldn15lb, lars1b, selenoh, tbxta, fgfr2, myo1d, e2f7, nol9,
gpr22a, raraa, aldh8a1, furinb, hdac3, ap2m1a, aplnra, mpv17, hdac1, celf1, irf2bp2a, odad3, eif3i, angptl3, nphp4, leg1.2, tnfb, fzd5, nup54, man1a2, spaw, acvr1l, dnmt1, foxc1b, nr5a2,
klf6a, nos1, ctnnb1, epcam, onecut3a, uhrf1, supv3l1, mapk10, dnah7, fgfr1a, foxc1a, ppp1cb, ilf2, mbtps1, apln, nup62l, telo2, fads2, snapc2, snapc4, prox1a, prkcsh, notch2, smc2, yap1,
rargb, trib1, hnf1bb, rarga, ddx20, snx7, trappc11, rbm15, e2f8, rarab, lrp5, apela, stat3, ppm1kb, gon4lb
